# cytoplasmic side of mitochondrial outer membrane

Organism: Saccharomyces cerevisiae S288C
Source: Gene Ontology annotations
Aspect: cellular component
Evidence codes: IBA biological aspect of ancestor; IDA direct assay

The leaflet of the mitochondrial outer membrane that faces the cytoplasm, including any protein embedded in, attached to, or peripherally associated with it.

Genes annotated directly (5):
- MPF1 (Mpf1p): located in, IDA PMID:40175596
- JSN1 (Jsn1p): located in, IDA PMID:16107558
- PUF3 (mRNA-binding protein PUF3): located in, IDA PMID:17210948
- ALO1 (D-arabinono-1,4-lactone oxidase): located in, IDA PMID:39775849
- DOA1 (Doa1p): located in, IDA PMID:27044889

Genes annotated directly: is active in, IBA (5):
EMI2, GLK1, HXK1, HXK2, NGK1

Identifier: GO:0032473
Synonyms: cytosolic side of mitochondrial outer membrane; external leaflet of mitochondrial outer membrane; external side of mitochondrial outer membrane
Parent terms: is a cytoplasmic side of membrane; part of mitochondrial outer membrane
